Transcription factor: FOXD4L1 (forkhead box D4 like 1)
Species: Homo sapiens
Database: ChEA3 tissue library, urinary
Content: genes co-expressed with the factor in samples of this tissue

Co-expressed genes (300):
FOXD4, MAP6D1, TFDP1, SLC35D3, PLK1, NUP62, TOB2P1, TIGD3, THOP1, CDC20, NOC2L, NCLN, OTX1, NCDN, TBC1D10B, NUP188, UHRF1, RHOQP1, WRAP73, RAD54L, NKX3-2, ARMC6, UBE2S, CHAF1A, TUBG1,
RANGAP1, DNMT1, GTSE1, TNPO2, HROB, BYSL, RCC1, RUVBL2, MCIDAS, PSMD3, CDKN2A, PPAN, DNAAF5, SIGMAR1, C9orf40, PYCR2, CFAP119, PRDM13, DLX1, MYBL2, LHB, CENPO, IPO4, DCLRE1B, TEDC1,
ADISSP, ATAD3A, TRIP13, LRWD1, CTPS1, FOXK2, NUP85, WNT10B, IRAK1, ELK1, CAD, ENTREP3, INCENP, MTFR2, AURKB, C19orf73, H2AX, ZWINT, GRWD1, TOMM40, RABL6, KIFC1, MRPL4, SLC25A19, NCAPD3,
ZC3H18, FARSA, KHSRP, SAC3D1, DHX37, FANCA, PTBP1, TP73, LMNB2, BORA, TMEM250, CDC45, DDA1, AKT1S1, LINC02693, EN2, AMH, FZD9, GEMIN4, POLD1, LHX2, TACC3, MANEAL, FBXO5, CDCA8,
ASF1B, BOP1, BCL2L12, RAVER1, UBE2O, RFC2, NOP2, GTPBP3, AARS2, RP11-174O3.1, DHX16, RUVBL1, MTHFD1, ZNF890P, BIRC5, SMPD4, EIF4G1, NDOR1, DLX4, TRAIP, XPO5, RNF40, PSMB2, WDR5, GEMIN8P4,
UBQLN4, SGTA, CDCA5, STIL, EIF4A3, HMGN2, NCAPH, VGLL2, MCM2, SSRP1, EFTUD2, TOP3A, CTB-50L17.10, GRK6, LRRC26, PRC1, CDCA4, TLCD1, ABCF1, MEN1, PRMT5, TCOF1, TTLL12, TMEM201, RAC3,
RP1-27O5.3, ENTR1, RNASEH2A, ICMT, TAF5L, AURKA, LRRC59, TUBB4B, TROAP, CANT1, STIP1, RECQL4, FBXW9, ADAT3, MCM4, VARS1, GBX1, ESPL1, DPF1, PPP2R5D, TCF19, MYBBP1A, ZNF296, WDR62, USP39,
TAF7L, CDX2, QSOX2, EIF3B, LIN9, MCM10, C17orf100, FOXM1, HK2P1, NCAPG, TCFL5, ALYREF, PPP5C, ISG20L2, POMGNT2, PRRT4, CDC6, WDR46, FEN1, TSSK5P, TPX2, SETD1A, SENP3, PSMC3IP, TARS2,
FKBPL, SLC39A3, BRME1, OVOL3, SNAPC4, AUNIP, POLA2, FNDC10, NCAPG2, PUSL1, RANBP3, PMPCA, RRM2, MAP2K2, LRRC46, DPH2, PYCR3, TRIM28, PLD6, CDT1, TONSL, ARHGDIG, FANCE, CCNF, RRM1,
SIX1, YTHDF1, XPO6, NACC1, GINS2, PIP5K1A, CDK5R1, TIPIN, EPOP, INTS7, AC004967.7, TAF15, ZMYND19, CDC25A, RP11-365F18.6, KRI1, CCT7, DTYMK, SPINDOC, TELO2, KIF7, NSUN5, BUB3, CICP22, SIMC1,
ULBP3, C1orf35, ZNF696, RFC5, ESS2, PAX6, CMTM1, MAZ, NCAPD2, UBIAD1, LLGL1, CCT3, AP3D1, KIF2C, CDC7, NT5DC2, EIF5A, RAET1K, DBIL5P, ABCF2, DHFR, ORC1, VN1R81P, PIGW, SEMA4F,
NT5C3B, PRR7, DOLPP1, UBE2J2, FOXRED2, SPRTN, NAT10, DDX27, FBL, POM121, KATNB1, SAFB, NEIL3, PGAM5, CDC25C, MARK2P9, PARP1, PPP6R1, CENPQ, MCM7, NOC4L, BORCS8-MEF2B, GMNN, U2AF2, TENM3
